Organism: Canis lupus familiaris
Source: Gene Ontology annotations
Aspect: cellular component
Evidence codes: IBA biological aspect of ancestor; IEA electronic annotation

Genes annotated directly (6):
- ELP1: part of, IEA; IBA
- ELP2: part of, IEA
- ELP3: part of, IBA; IEA
- ELP4: part of, IEA
- ELP5: part of, IEA; IBA
- ELP6: part of, IEA; IBA

GO term: elongator holoenzyme complex
A heterohexameric protein complex composed two discrete heterotrimeric subcomplexes that is involved in modification of wobble nucleosides in tRNA.
Identifier: GO:0033588
Parent terms: is a intracellular protein-containing complex; is a catalytic complex
